Nupr1 (nuclear protein transcription regulator 1)
Mus musculus, RegNetwork

Targets (3):
Ddx5, Ep300, Myod1
